Organism: Dictyostelium discoideum
Source: Gene Ontology annotations
Aspect: cellular component
Evidence codes: IBA biological aspect of ancestor; ISS sequence or structural similarity

Genes annotated directly (3):
- mrps4: part of, ISS PMID:10570466
- mrps14: part of, ISS; IBA
- mrps2: part of, ISS; IBA

Genes annotated directly: part of, IBA (9):
- DDB_G0292286 (hypothetical protein)
- DDB_G0292882 (hypothetical protein)
- DDB_G0281699 (hypothetical protein)
- mrps7
- DDB_G0268114 (hypothetical protein)
- DDB_G0279527 (hypothetical protein)
- DDB_G0293090 (hypothetical protein)
- DDB_G0269762 (hypothetical protein)
- DDB_G0289469 (hypothetical protein)

GO term: mitochondrial small ribosomal subunit
The smaller of the two subunits of a mitochondrial ribosome.
Identifier: GO:0005763
Synonyms: mitochondrial ribosomal small subunit complex; mitochondrial ribosomal SSU complex
Parent terms: is a organellar small ribosomal subunit; is a mitochondrial protein-containing complex; part of mitochondrial ribosome
